Gene list: abnormal pancreatic alpha cell physiology
Species: Mus musculus (genes given as human orthologs)
Database: Harmonizome dataset MPO Gene-Phenotype Associations
Description: anomaly in the function of the glucagon-producing cells of the islets of Langerhans in the pancreas (Mammalian Phenotype Ontology, MP_0003563)
Link: http://www.informatics.jax.org/searches/Phat.cgi?id=MP:0003563
Set type: phenotype
Association: gene-phenotype associations from phenotyping studies of knockout mice
Measurement: association by various assays depending on phenotype

Genes (17):
CADPS2, IL6, CACNA1E, KCNJ11, MIR375, THRA, LEPR, FFAR1, GPER1, NKX2-2, PCSK2, GCGR, CHRM3, DBH, PDX1, WFS1, SNAP25
